Relations of Homo sapiens PRPS1 in curated interaction databases, through Pathway Commons

PRPS1 interacts with AAR2 (BioGRID) [PMID 28515276]; ABI1 (IntAct/BioGRID) [PMID 31980649]; ACE2 (BioGRID) [PMID 36057605]; ACSS2 (BioGRID) [PMID 35831314]; AGR2 (BioGRID) [PMID 30575818]; ANXA8 (IntAct) [PMID 32814053]; APP (IntAct) [PMID 32814053]; AQP12B (BioGRID) [PMID 33961781]; AQP8 (IntAct) [PMID 32814053]; ARF5 (BioGRID) [PMID 35844135]; ARFGAP3 (IntAct) [PMID 32814053]; ARL2 (BioGRID) [PMID 35844135]; ARMC8 (BioGRID) [PMID 29911972]; ARNT2 (IntAct) [PMID 32814053]; ASB11 (BioGRID) [PMID 24337577]; ASB18 (BioGRID) [PMID 24337577]; ASB3 (IntAct) [PMID 32814053]; ASCL4 (IntAct) [PMID 32814053]; ASIC4 (IntAct) [PMID 32814053]; ASXL2 (BioGRID) [PMID 36180891]; ATG16L1 (BioGRID) [PMID 30196744]; ATOH1 (BioGRID) [PMID 27542412]; ATXN2 (BioGRID) [PMID 35831314]; ATXN3 (BioGRID) [PMID 29111377]; BAG1 (BioGRID) [PMID 34428256].
PRPS1 interacts with BAP1 (BioGRID) [PMID 35446349]; BATF (IntAct) [PMID 32814053]; BDNF (IntAct) [PMID 32814053]; BECN1 (IntAct) [PMID 32814053]; BIRC3 (BioGRID) [PMID 30948266]; BOD1L1 (BioGRID) [PMID 26186194]; BRMS1 (IntAct/BioGRID) [PMID 26186194, 28514442, 33961781]; C8orf48 (IntAct) [PMID 32814053]; CAMKK1 (IntAct) [PMID 32814053]; CAPZB (BioGRID) [PMID 35271311]; CARTPT (BioGRID) [PMID 33961781]; CAV1 (IntAct/BioGRID) [PMID 31980649]; CAV2 (IntAct/BioGRID) [PMID 31980649]; CCDC141 (IntAct) [PMID 32814053]; CCDC17 (IntAct) [PMID 32814053]; CCNF (BioGRID) [PMID 33729478, 36114006]; CCNT1 (BioGRID) [PMID 35831314]; CDC23 (IntAct) [PMID 32814053]; CDC42 (IntAct/BioGRID) [PMID 31980649]; CDK5RAP2 (IntAct/BioGRID) [PMID 26186194, 28514442, 33961781]; CFTR (IntAct) [PMID 36012204]; CHMP4C (BioGRID) [PMID 31586073]; CIAO2B (IntAct) [PMID 32814053]; CITED2 (IntAct) [PMID 32814053]; COLEC10 (HPRD) [PMID 16236267].
PRPS1 interacts with CRBN (BioGRID) [PMID 26990986]; CRLF3 (IntAct) [PMID 32814053]; CRYAA (IntAct) [PMID 32814053]; CRYAB (IntAct) [PMID 32814053]; CSAG2 (IntAct) [PMID 32761762]; CSAG3 (IntAct) [PMID 32761762]; CSNK2A2 (BioGRID) [PMID 35271311]; CXXC1 (IntAct/BioGRID) [PMID 26186194, 28514442, 33961781]; DCAF1 (IntAct) [PMID 32814053]; DCAF16 (BioGRID) [PMID 33961781]; DDIT4L (IntAct) [PMID 32296183]; DDRGK1 (BioGRID) [PMID 32807901]; DLD (IntAct/BioGRID) [PMID 29128334]; DNAJA4 (IntAct/BioGRID) [PMID 25036637]; DNAJB6 (BioGRID) [PMID 33961781]; DOK2 (IntAct/BioGRID) [PMID 31980649]; DTWD2 (BioGRID) [PMID 33961781]; DUSP1 (IntAct/BioGRID) [PMID 31980649]; DUSP28 (BioGRID) [PMID 27432908]; DVL3 (IntAct) [PMID 32814053]; EFTUD2 (BioGRID) [PMID 28515276]; EIF3F (IntAct) [PMID 32814053]; ELF2 (IntAct/BioGRID) [PMID 26186194, 28514442, 33961781]; ELK4 (IntAct/BioGRID) [PMID 31980649]; ELP3 (IntAct/BioGRID) [PMID 26186194, 28514442, 33961781].
PRPS1 interacts with EMC4 (BioGRID) [PMID 27342126]; EML4 (IntAct/BioGRID) [PMID 26186194, 28514442]; EP300 (BioGRID) [PMID 33742100]; ERCC8 (IntAct) [PMID 32814053]; EWSR1 (BioGRID) [PMID 35831314]; FAHD1 (IntAct) [PMID 32814053]; FAM117B (IntAct) [PMID 32814053]; FAM174A (BioGRID) [PMID 33961781]; FANCG (IntAct) [PMID 32814053]; FARSA (BioGRID) [PMID 26344197]; FBP2 (IntAct) [PMID 32814053]; FBXO31 (IntAct/BioGRID) [PMID 26496610]; FBXO6 (BioGRID) [PMID 22268729]; FEZ2 (IntAct) [PMID 32814053]; FGR (IntAct/BioGRID) [PMID 31980649]; FHIP2B (IntAct) [PMID 34882091]; FKBP1A (IntAct) [PMID 32814053]; FOLH1B (BioGRID) [PMID 33961781]; FYN (IntAct/BioGRID) [PMID 31980649]; GATA1 (IntAct) [PMID 32814053]; GFOD1 (IntAct) [PMID 32814053]; GMDS (BioGRID) [PMID 35831314]; GMPR (BioGRID) [PMID 35831314]; GORASP2 (IntAct/BioGRID/HPRD) [PMID 16189514, 29892012, 31515488, 32296183]; GTF2F1 (IntAct/BioGRID) [PMID 26186194, 28514442, 33961781].
PRPS1 interacts with GTF2H1 (BioGRID) [PMID 33961781]; HCK (IntAct/BioGRID) [PMID 31980649]; HK3 (IntAct) [PMID 32814053]; HNF4A (BIND) [PMID 14988562]; HNRNPH1 (BioGRID) [PMID 26760575]; HS1BP3 (BioGRID) [PMID 33961781]; HSDL2 (BioGRID) [PMID 33961781]; HSP90AB4P (IntAct/BioGRID) [PMID 26186194, 28514442, 33961781]; HSPA5 (BioGRID) [PMID 36042349]; IL12RB1 (BioGRID) [PMID 33961781]; IL16 (IntAct) [PMID 32814053]; IL25 (BioGRID) [PMID 33961781]; IQCF2 (IntAct) [PMID 32814053]; ITFG1 (BioGRID) [PMID 25437307]; ITLN1 (BioGRID) [PMID 33961781]; IVNS1ABP (BioGRID) [PMID 33961781]; JUN (IntAct) [PMID 25609649]; KAT6A (BioGRID) [PMID 36180891]; KCTD13 (IntAct) [PMID 32814053]; KCTD15 (IntAct) [PMID 32814053]; KDF1 (BioGRID) [PMID 32239614]; KHK (IntAct/DIP) [PMID 27088854]; KIAA0408 (IntAct) [PMID 32814053]; KIF1B (IntAct) [PMID 32814053]; KLF3 (IntAct) [PMID 32814053].
PRPS1 interacts with KLHL13 (IntAct/BioGRID) [PMID 26496610]; KLHL20 (IntAct) [PMID 32814053]; KRT33B (IntAct) [PMID 32814053]; LENG8 (IntAct) [PMID 32814053]; LHFPL4 (BioGRID) [PMID 33961781]; LRRK2 (IntAct) [PMID 31046837]; LYPD6B (BioGRID) [PMID 33961781]; MAB21L2 (BioGRID) [PMID 33961781]; MALT1 (IntAct) [PMID 32814053]; MAP3K5 (IntAct) [PMID 32814053]; MAP4K1 (BioGRID) [PMID 32640226]; MAPK7 (IntAct/BioGRID) [PMID 31980649]; MAPT (IntAct) [PMID 35063084]; MAX (IntAct) [PMID 32814053]; MECP2 (IntAct) [PMID 32814053]; MED22 (IntAct) [PMID 32814053]; METTL27 (IntAct) [PMID 32814053]; MGA (BioGRID) [PMID 33961781]; MIS18A (IntAct) [PMID 32814053]; MLC1 (IntAct) [PMID 32814053]; MOB3B (BioGRID) [PMID 37536630]; MPND (IntAct) [PMID 32814053]; MRFAP1 (IntAct) [PMID 32814053]; MRFAP1L1 (IntAct) [PMID 32814053]; MSX2 (BioGRID) [PMID 35356984].
PRPS1 interacts with MTMR4 (BioGRID) [PMID 28675297]; MVK (BioGRID) [PMID 35831314]; MYC (BioGRID) [PMID 35013218]; MYCN (BioGRID) [PMID 35013218]; NARS1 (BioGRID) [PMID 22939629]; NCK1 (IntAct/BioGRID) [PMID 31980649]; NDUFB9 (IntAct/BioGRID) [PMID 26186194, 28514442, 33961781]; NFKB1 (IntAct) [PMID 25609649]; NFRKB (IntAct/BioGRID) [PMID 26186194, 28514442, 33961781]; NMD3 (BioGRID) [PMID 26344197]; NMRAL1 (BioGRID) [PMID 31796584]; NMT2 (IntAct/BioGRID) [PMID 26186194, 28514442, 33961781]; NOSIP (BioGRID) [PMID 35831314]; NR2C2 (BioGRID) [PMID 30463901]; NTRK1 (BioGRID) [PMID 25921289]; NUDCD1 (IntAct) [PMID 29021621]; NVL (IntAct) [PMID 32814053]; OIP5 (IntAct) [PMID 32814053]; OTUB1 (IntAct) [PMID 32814053]; OTUD7B (IntAct) [PMID 32814053]; P2RY6 (IntAct/BioGRID) [PMID 30833792]; PAK1 (IntAct/BioGRID) [PMID 31980649]; PARP1 (BioGRID) [PMID 35271311]; PATZ1 (IntAct) [PMID 32814053]; PCMT1 (IntAct) [PMID 32814053].
PRPS1 interacts with PEBP1 (IntAct/BioGRID) [PMID 31980649]; PELO (IntAct) [PMID 32814053]; PER1 (IntAct) [PMID 32814053]; PFDN1 (BioGRID) [PMID 22863883]; PGLYRP3 (IntAct) [PMID 32814053]; PHB1 (BioGRID) [PMID 27025967]; PHETA1 (BioGRID) [PMID 33961781]; PHF5A (IntAct) [PMID 32814053]; PHYHD1 (BioGRID) [PMID 33961781]; PIH1D1 (BioGRID) [PMID 28515276]; PLEKHA4 (BioGRID) [PMID 31091453]; PLEKHG4 (IntAct) [PMID 32814053]; PLPPR1 (IntAct) [PMID 32814053]; PLS1 (IntAct/BioGRID) [PMID 26186194, 28514442, 33961781]; POC5 (IntAct/BioGRID) [PMID 26638075]; POLR3F (IntAct) [PMID 32814053]; PPAT (BioGRID) [PMID 26344197]; PRKCA (IntAct/BioGRID) [PMID 31980649]; PRKCG (IntAct/BioGRID) [PMID 31980649]; PRKD1 (IntAct/BioGRID) [PMID 31980649]; PRKN (BioGRID) [PMID 22792159, 32929329, 35256949, 35509820]; PRMT1 (BioGRID) [PMID 34728620]; PRPF19 (IntAct/BioGRID) [PMID 26496610]; PRPS1L1 (IntAct/BioGRID) [PMID 26186194, 28514442, 33961781]; PRPS2 (IntAct/BioGRID) [PMID 22939629, 25416956, 25910212, 26186194, 26496610, 28514442 and 3 more].
PRPS1 interacts with PRPSAP1 (IntAct/BioGRID/HPRD) [PMID 9366267, 16189514, 25416956, 25910212, 26186194, 26344197 and 5 more]; PRPSAP2 (IntAct/BioGRID) [PMID 26186194, 26344197, 26496610, 28514442, 32296183, 33961781]; PTPDC1 (BioGRID) [PMID 28675297]; PTPN12 (IntAct/BioGRID) [PMID 31980649]; PXN (IntAct/BioGRID) [PMID 31980649]; RAB5A (IntAct/BioGRID) [PMID 31980649]; RAC1 (IntAct/BioGRID) [PMID 31980649]; RAI2 (IntAct) [PMID 32814053]; RASA1 (IntAct/BioGRID) [PMID 31980649]; RCOR3 (IntAct) [PMID 32814053]; RECQL4 (BioGRID) [PMID 29229926]; RELA (BioGRID) [PMID 27609421]; RHOF (BioGRID) [PMID 31871319]; RHOU (BioGRID) [PMID 31871319]; RHOV (BioGRID) [PMID 31871319]; RMC1 (IntAct/BioGRID) [PMID 33144569]; RNF183 (IntAct) [PMID 32814053]; RNF31 (BioGRID) [PMID 27545878]; RNF8 (BioGRID) [PMID 35831895]; RNPEP (BioGRID) [PMID 35831314]; RPAP3 (IntAct/BioGRID) [PMID 25036637]; RPS4Y1 (BioGRID) [PMID 26186194, 28514442, 33961781]; RPS6KA3 (IntAct/BioGRID) [PMID 31980649]; SAMD3 (IntAct) [PMID 32814053]; SBDS (BioGRID) [PMID 26344197].
PRPS1 interacts with SEMA4G (IntAct) [PMID 32814053]; SETD1A (BioGRID) [PMID 26186194]; SH2D3C (IntAct/BioGRID) [PMID 31980649]; SH3BGRL (IntAct/BioGRID) [PMID 31980649]; SH3GL3 (IntAct/BioGRID) [PMID 31980649]; SHOC2 (IntAct/BioGRID) [PMID 31980649]; SLURP1 (BioGRID) [PMID 33961781]; SMURF1 (BioGRID) [PMID 23184937]; SNAI1 (BioGRID) [PMID 29331416]; SNCA (BioGRID) [PMID 36634849]; SNRNP70 (BioGRID) [PMID 29802200]; SOCS1 (IntAct/BioGRID) [PMID 31980649]; SPAG8 (IntAct) [PMID 32814053]; SPG21 (IntAct/BioGRID) [PMID 16189514, 25416956, 31515488, 32296183]; SPMIP4 (IntAct) [PMID 32814053]; SPPL2B (IntAct) [PMID 32814053]; SPRED2 (IntAct) [PMID 32814053]; SPRY4 (IntAct) [PMID 32814053]; STAM2 (IntAct) [PMID 32814053]; STAT1 (IntAct) [PMID 31585087]; STAT3 (IntAct) [PMID 31585087]; STIL (IntAct/BioGRID) [PMID 26638075]; SYCE3 (IntAct) [PMID 32814053]; SYNCRIP (HPRD) [PMID 16189514]; SYT6 (BioGRID) [PMID 33961781].
PRPS1 interacts with TAGLN (IntAct) [PMID 32774160]; TARDBP (IntAct) [PMID 32814053]; TASOR2 (IntAct) [PMID 32814053]; TCTN1 (IntAct/BioGRID) [PMID 26638075]; TDG (IntAct) [PMID 32814053]; TEN1 (IntAct) [PMID 32814053]; TENT5B (IntAct) [PMID 32814053]; TGM2 (IntAct) [PMID 32814053]; THTPA (BioGRID) [PMID 33961781]; TMTC1 (IntAct) [PMID 32814053]; TOP1MT (IntAct/BioGRID) [PMID 26496610]; TOP2A (BioGRID) [PMID 35271311]; TP53RK (BioGRID) [PMID 26344197]; TRIM31 (BioGRID) [PMID 34650049]; TRIM67 (BioGRID) [PMID 36215168]; TSC1 (IntAct) [PMID 32814053]; TTC23 (IntAct) [PMID 32814053]; TUBA4A (BioGRID) [PMID 22863883]; TUBB2B (BioGRID) [PMID 33961781]; TUT7 (IntAct) [PMID 32814053]; TWF1 (BioGRID) [PMID 22939629]; UBAC1 (IntAct) [PMID 32814053]; UBB (IntAct/BioGRID) [PMID 26186194, 28514442, 33961781]; UBE2E3 (IntAct) [PMID 32814053]; UFL1 (BioGRID) [PMID 32807901].
PRPS1 interacts with USP2 (IntAct) [PMID 32814053]; VAV1 (IntAct/BioGRID) [PMID 31980649]; VDAC2 (IntAct) [PMID 32814053]; VPS37A (IntAct) [PMID 32814053]; VSX2 (IntAct) [PMID 32814053]; WDR83 (IntAct) [PMID 32814053]; WFS1 (IntAct) [PMID 32814053]; WIF1 (BioGRID) [PMID 33961781]; WNT10A (BioGRID) [PMID 33961781]; WTAP (IntAct) [PMID 32814053]; WWOX (IntAct) [PMID 32814053]; WWP2 (IntAct) [PMID 32814053]; YTHDF3 (BioGRID) [PMID 35831314]; YWHAE (BioGRID) [PMID 20462248]; ZFP36L2 (BioGRID) [PMID 29449217]; ZKSCAN8 (IntAct) [PMID 32814053]; ZNF180 (IntAct) [PMID 32814053]; ZNF296 (IntAct) [PMID 32814053]; ZNF366 (IntAct) [PMID 32814053]; ZNF444 (IntAct) [PMID 32814053]; ZNF488 (IntAct) [PMID 32814053]; ZNF497 (IntAct) [PMID 32814053]; ZNF57 (IntAct) [PMID 32814053]; ZNF829 (IntAct) [PMID 32814053]; ZRANB1 (BioGRID) [PMID 35944360].
PRPS1 interacts with ZSCAN9 (IntAct) [PMID 32814053]; ZXDC (IntAct) [PMID 32814053].